Structure: embryonic/larval heart anchoring cell
Species: Drosophila melanogaster
Database: Alliance of Genome Resources curated wild-type expression
Description: Cell situated immediately anterior to the ring gland, that anchors the cardiac outflow region of the embryonic/larval heart.
Identifier: FBbt:00005254
Synonyms: HANC; larval heart anchoring cell
Parent terms: is a somatic cell; part of larval circulatory system

Genes expressed here (7):
- robo1 (roundabout 1): (embryonic stage 14, immunohistochemistry) PMID:18250318
- lbe (ladybird early): (embryonic stage 14, RNA in situ) PMID:23797334; (embryonic stage 14, immunohistochemistry) PMID:14519845; 1 more
- shg (shotgun): (embryonic stage 14, RNA in situ) PMID:18250318; (embryonic stage 14, immunohistochemistry) PMID:18250318
- sli (slit): (embryonic stage 16, in situ reporter) PMID:18250318; (embryonic stage 14, immunohistochemistry) PMID:18250318
- tup (tailup): (embryonic stage 14, immunohistochemistry) PMID:23797334
- esg (escargot): (embryonic stage 14, in situ reporter) PMID:18250318
- robo2 (roundabout 2): (embryonic stage 14, immunohistochemistry) PMID:18250318
